microRNA set: regulation of potassium ion transport
Species: Homo sapiens
Database: miEAA, miRPathDB GO Biological process mature

microRNAs (2):
hsa-miR-200c-3p, hsa-miR-203a-3p
